Organism: Homo sapiens
Source: Harmonizome dataset GeneRIF Biological Term Annotations
Set type: biological term
Association: gene-biological term associations from literature-supported statements describing functions of genes
Measurement: association by literature curation

Genes (11):
- CDCA2 (cell division cycle associated 2)
- CNTRL (centriolin)
- COG2 (component of oligomeric golgi complex 2)
- CSNK2A1 (casein kinase 2 alpha 1)
- F11 (coagulation factor XI)
- F9 (coagulation factor IX)
- NAT10 (N-acetyltransferase 10)
- NIN (ninein)
- RANBP2 (RAN binding protein 2)
- SULT1A1 (sulfotransferase family 1A member 1)
- USO1 (USO1 vesicle transport factor)

Gene list: reformation
